PD158325
Homo sapiens, Probes & Drugs

Targets (6):
- CA2 (carbonic anhydrase 2): biochemical pActivity 5.47
- CA9 (carbonic anhydrase 9): biochemical pActivity 5.38
- CA7 (carbonic anhydrase 7): biochemical pActivity 5.41
- CA12 (carbonic anhydrase 12): biochemical pActivity 5.4
- CA1 (carbonic anhydrase 1): biochemical pActivity 5.09
- CA14 (carbonic anhydrase 14): biochemical pActivity 5.17
